Organism: Mus musculus
Source: miEAA, miRWalk GO mature

microRNAs (3):
- mmu-miR-223-3p
- mmu-miR-362-5p
- mmu-miR-9-5p

microRNA set: GO0060296 regulation of cilium beat frequency involved in ciliary motility
